Organism: Homo sapiens
Source: Harmonizome dataset GO Biological Process Annotations 2023
Set type: biological process
Association: gene-biological process associations from curated gene annotations
Measurement: association by literature curation

Genes (17):
BMP4, BMP5, BMP7, BMPR1A, BMPR2, FOLR1, GATA3, HES1, ISL1, NKX2-5, NKX2-6, NOG, PTCH1, SIX4, TBX1, TGFB2, TGFBR1

Gene set: pharyngeal system development
The process whose specific outcome is the progression of the pharyngeal system over time, from its formation to the mature structure. The pharyngeal system is a transient embryonic complex that is specific to vertebrates. It comprises the pharyngeal arches, bulges of tissues of mesoderm and neural crest derivation through which pass nerves and pharyngeal arch arteries. The arches are separated internally by pharyngeal pouches, evaginations of foregut endoderm, and externally by pharyngeal clefts, invaginations of surface ectoderm. The development of the system ends when the stucture it contributes to are forming: the thymus, thyroid, parathyroids, maxilla, mandible, aortic arch, cardiac outflow tract, external and middle ear. (Gene Ontology, GO_0060037)
Link: http://amigo.geneontology.org/amigo/term/GO_0060037
